DG(20:3n9/0:0/22:5n6)
Homo sapiens, Harmonizome dataset HMDB Metabolites of Enzymes

Link: http://www.hmdb.ca/metabolites/HMDB56244
Set type: metabolite
Association: protein-metabolite associations by manual literature curation
Measurement: association by literature curation

Genes (108):
AGK, AKAP13, ARAF, ARHGAP29, ARHGAP45, ARHGEF2, ARHGEF28, AWAT1, AWAT2, BRAF, CDC42BPA, CDC42BPB, CDC42BPG, CDIPT, CDS1, CDS2, CEL, CHPT1, CIT, DAGLA, DAGLB, DEF8, DGAT1, DGAT2, DGAT2L6,
DGKA, DGKB, DGKD, DGKE, DGKG, DGKH, DGKI, DGKK, DGKQ, GAL3ST1, GMIP, KSR1, KSR2, LIPC, LIPE, LIPF, LIPG, LPL, MOGAT1, MOGAT2, MOGAT3, MYO9B, PCYT1A, PGS1, PITPNM1,
PLCB1, PLCB2, PLCB3, PLCB4, PLCD1, PLCD3, PLCD4, PLCE1, PLCG1, PLCG2, PLCH1, PLCH2, PLCZ1, PLEKHM1, PLEKHM3, PLPP1, PLPP2, PLPP3, PNLIP, PNLIPRP1, PNLIPRP2, PNLIPRP3, PNPLA2, PNPLA3, PNPLA4,
PRKCA, PRKCB, PRKCD, PRKCE, PRKCG, PRKCH, PRKCI, PRKCQ, PRKCZ, PRKD1, PRKD2, PRKD3, RAF1, RAPGEF2, RASGRP1, RASGRP2, RASGRP4, RASSF1, ROCK1, ROCK2, SGMS1, SGMS2, SLC27A1, STAC3, TNS2,
TRPC3, TRPC6, TRPC7, UNC13A, UNC13B, UNC13C, VAV2, VAV3
